Gene set: ventral anterior nucleus of thalamus
Species: Homo sapiens
Database: Harmonizome dataset Allen Brain Atlas Prenatal Human Brain Tissue Gene Expression Profiles
Description: A nucleus anteriorly located within the ventral nuclei of the thalamus, posterior to the reticular nucleus, anterior to the ventral lateral nucleus, and lateral and medial to the internal and external medullary laminae, respectively; it is subdivided into magnocellular and principal divisions. (BRENDA Tissue and Enzyme Source Ontology, BTO_0002468)
Set type: tissue
Association: gene-tissue associations by differential expression of gene across tissues
Measurement: gene expression by microarray

High expression (919):
B3GNT3, SALL4, COL25A1, PPY2P, CD247, PPY, SDR16C5, TMEM65, MEIOB, POU2F1, NAGS, NEB, NOS2, CRYGC, IFRD1, IRF5, L3MBTL3, BFSP1, FCHSD2, ZNF696, NGF, C2CD2, B3GNT4, PRR16, DEPTOR,
CNTNAP4, LRRC36, RGS13, UGT3A2, ARHGAP18, KCNJ12, GRM4, ISOC1, ICMT-DT, NT5DC2, NLK, VXN, CMTM8, DMKN, SMPDL3B, C16orf82, SPIDR, HOMEZ, KRTDAP, EFCC1, PYY, SEMA5A, CHI3L2, MRAP2, KRT8P45,
SLITRK6, TSPAN2, TAFA4, RBMS1, TP53I3, AIFM2, RAB25, IER3, CDK8, SORCS2, ABCC10, CATSPER2P1, DSG2, CPNE9, GNG3, TEX38, SLC18A1, SHPK, ARHGEF16, WNT2, SMYD2, KRT86, ABCC8, GUCA1A, CREG1,
SERAC1, DEFB107B, RGS2, LOC100129291, ANXA3, TNKS, C3orf85, TINCR, FAM151A, OPRK1, PLCB1, ANKIB1, ANKRD7, FAM13B, SNAP91, MPP3, MPP2, C2orf92, TBPL1, SURF2, LINC01549, FZD10, NMS, ACYP1, NTS,
PRSS27, HSD11B2, RD3, CNTN3, INSL3, B3GNT7, GADD45GIP1, FMN1, STAC, PTPN3, C3orf52, PCNX2, CHIA, CATSPERZ, ENPP4, JAG1, SPACA7, TMEM242, DKK3, NAA80, KLK10, ACSL3, CHST1, PRKAR2A, JHY,
KRT8, TMPRSS3, SLC66A3, PENK, CFAP92, PRELID2, SLC9A5, OLA1, RARS2, NEBL, CUL3, SNN, TSGA10IP, SP6, TRAPPC1, KCMF1, C1orf53, ELFN1, IZUMO4, GALNT18, SLC25A15, FZD10-AS1, NIPAL1, LOC100134173, RPP40,
FAM241B, MCTP2, FBP1, MMAB, UCP1, CD1C, NKD2, ZDHHC3, ARHGAP26, CIB2, LIMK2, MDS2, RGPD4-DT, MB, MYLK2, ANO2, MYB, CALB1, SLC25A41, MRGPRX1, LINC02716, NFATC2IP, ADAMTS10, TMC6, KRT8P41,
TMC2, SUN3, TCEAL7, REG1A, TIPE1, BCAT2, CD274, PDGFA, LINC01341, CDH8, SPATA20, OPTN, PROX1, PITX2, PRCD, TUFT1, COL4A4, TBC1D22A, SCN9A, FAM149B1, EPS8L1, CHST2, GPATCH2, DUSP22, KCNK10,
COMMD1, LRRC61, RPS6KC1, M1AP, ABHD11, PUSL1, ZNF75D, PATJ, UEVLD, RETREG1, SNHG11, PKIB, ZFHX2, RIT2, UQCC4, SHISAL1, TMEM215, TCF7L2, COA3, TLE2, MYO1C, ZBTB41, VTCN1, RRAGC, CNTN6,
DMRTB1, KRT18P65, PGAM2, LIG4, DENND2A, PGAP4, SEPTIN4, MYOT, DHRS12, NTAN1, NAPSA, ATXN3L, PPP1CB, NRIP3, SPTLC2, DNER, MYO16, EPHA1, TMEM52, P4HA2, IL1R2, SETDB2, CACNA2D3, EPHX1, CDR2L,
CASC15, PCDH17, ARMCX2, SOD2, TMEM26, MGAT4C, YAF2, GCK, GPR137, FRAS1, DDHD2, PPM1N, ATOX1, NTAQ1, HACD1, NCMAP, COA8, PARVG, TMX4, ARHGAP6, CDH9, GABRG1, LOC388692, FKBP11, PALM3,
FIGNL2, OPN5, PRDX5, PDLIM4, CCNB3, ARHGEF28, LRRC75B, GRID2IP, SCUBE3, DNAJC21, MAP1LC3A, LAD1, ERC2, DOK4, RIOK3, CBLN1, PM20D2, DYNLT3, KRT18, CCT5, AKAP3, PIGS, ISG15, MAGI1, BMPER,
LINC01128, CREG2, IHH, HYAL3, UGT2A3, BCL2L10, TAMM41, RRAGB, ZDHHC1, KITLG, KCTD4, KRAS, UPP1, S100A7, C1QTNF12, CSPG4P2Y, C14orf119, EIF4G2, LCT, TSHZ2, DNASE1L1, EIF4E, LUZP2, PPP1R3B, RANBP6,
GREB1, SMARCD3, WNT3, FBXO31, PPHLN1, ELMO3, GRB14, ASGR1, ZNF30, SLC19A4P, TGFBI, LOC100129781, WNT4, PIGP, KCNA4, LOC643201, DMD, EIF3J-DT, GPA33, CRYGA, DND1P2, SPTLC3, ELAVL2, SPTSSA, TOM1L1,
CACNA1B, LINC00475, NOL3, LOC643797, GLS, CLOCK, PPP1R13B, NUDT2, TRPC1, PIGB, PRR19, RBP1, REEP1, TLE5, CPEB1, SLC35G2, TMEM64, RIMS1, TRPM6, CDKL1, DGKH, RASSF7, FNBP1L, STPG1, NXPH1,
RHOBTB1, POLDIP2, SPEF2, ME1, OPN1SW, FBLIM1, SLC43A2, BEND7, DCAF17, HMCN1, MYL10, MAP3K6, P2RY2, ZIC4, FOXN3-AS1, NEFM, AKAP6, GPR149, N4BP3, ACOT7, GGH, ESYT3, INA, BAAT, KRT78,
C19orf12, PRSS50, REV3L, BIN1, PPCS, SCOC, RAG1, SLC41A2, MSMP, S100A6, PTP4A3, ULK4P3, MPPE1, RNF220, PDS5B, PCK2, PMFBP1, ATP5MC3, ICA1, CRYGD, LOC392145, KRT18P55, LRRN1, FAM238C, TNFRSF8,
PYGB, KLF14, SLC66A1LP, TAB3, PTCD1, CPEB3, PODNL1, FAM78B, CHM, UBE2A, C5orf52, PTGER1, ZDHHC9, RGS16, PIR, MAL2, GPRASP3, CXADR, SEC23A, CCL15, GAP43, EPPK1, ZFP90, FOXD4L3, ABI1,
VEGFC, NSUN7, PINK1, SLC22A15, FHL3, FUT1, FZR1, ATG16L2, NEFL, RHOH, LARP1, SNAP29, COPRS, LOC401176, SH2D5, TMOD3, RPAP3, TUSC3, LNPK, MGAT5B, FH, NR2F1, TAS2R14, LHX9, SDC3,
C22orf42, CD8B, PCBD1, NME2P1, MDH1B, PPL, TDRD3, NME2, NANS, PANK3, DGAT2L6, MXRA7, LARP4B, NDFIP1, EHF, AKTIP, SSH3, PRKAR1B, MAST4, KCNH5, ACTRT3, NPEPPS, LOC339803, IGFBP5, ZSWIM3,
LIN37, CCDC62, NTNG1, NUDT14, NTN5, AARSD1, LACTB, OLIG3, SMAD2, SYT4, GLRX2, KCNH6, RALA, SMARCA1, NQO1, RUFY3, ICMT, LOC100130746, NEK1, SYNDIG1L, MARCHF9, GALNT17, ASS1, MUC21, TNFAIP1,
RTP4, PHYH, CD83, AGPAT1, ZIC5, PIP5KL1, PLEKHB2, PPP2CB, NDUFS4, MTHFS, SUCLA2, HSD3B7, TPRG1L, MYH7, DNAH14, SHOX2, PRLHR, RNF128, RFTN1, POTEF, CPEB2, DSTYK, PDGFB, DNAJC5, PLXNC1,
TC2N, SH3BP4, OR2AK2, ABLIM1, SCML4, PYGO1, GBA2, PDIA5, LOC100131564, NEXMIF, ADSS1, LPCAT2, PSG11, RGMA, FAM184A, STN1, SLC16A14, YPEL2, PITRM1, TLDC2, C8orf58, TXN, CNTN4, STYK1, CACHD1,
BRMS1L, ZIC1, COG6, CMSS1, ENTREP3, SPIN1, LY6H, FAM174B, CLYBL, TAS2R8, TAF11, FBXL15, TRIM66, FAM177A1, ZYG11A, DUSP23, ZNG1E, KDM4D, TMEM74B, SLC9A6, MRPL41, YIPF5, TBC1D9, ENTPD2, VPS8,
AVPR1A, GGTA1P, CMTR1, MRPS15, CD58, LRRC37B, GDPD5, MAPK4, RORA, BORCS5, ZP3, SLC5A12, TBC1D22B, IFT27, TRPM8, SEZ6L, SRSF12, MGAT4B, ARHGEF17, RPL13P5, CNBD1, KPNA4, PDIA2, GRHPR, TRIM2,
RNF175, MYL5, WASHC2A, SHD, STEAP3, CYSRT1, RGS19, HCFC1R1, EEF2KMT, PCNX3, APBA2, TCERG1L, SETD9, KCNJ1, PPP1R36, TENT4B, TTC38, MTMR2, RELL1, DSTN, SH2B1, COCH, BMPR2, RHEB, ANO10,
TMEM126A, XKR9, IRF3, KCNJ11, SPESP1, METTL5, KCND2, CDR2, PAQR8, TSNAX, TNIP2, ARMC12, PPP1R1A, CBLN2, COLEC11, CRISP2, VAT1, CELF4, UNC13A, STMN2, NOL4L, CTNNB1, TAS2R30, DCXR, PRLH,
LAMTOR2, SLC38A8, CRYBG2, DENND10, KCNS2, SLC5A6, EFR3B, NDUFA12, MORF4L1, FSTL3, PRKAB2, ACTR3C, ISX, ARHGAP27P1, MATN3, PLEKHA8, NPHP4, FAM135B, VASN, CSDC2, TRNT1, ARHGDIG, KIAA0232, OCRL, PRLR,
TMCC3, KLHDC9, C1orf122, FJX1, KLHDC8A, AGBL5, NRXN1, ZNF542P, ATP6V0B, PCLO, EEA1, USP32, PAQR4, RHBDD1, UBL4B, NAALADL1, ARL6IP1, RAB22A, C2orf15, SLC20A2, POLR1G, MMD, ZNF470, KIF17, ST20,
SLC35C1, SLC68A1, RFLNA, PPFIBP1, VASP, RTN2, ZNF808, APOOL, ATOSB, C1orf185, TMEM147, GAL3ST1, WDR11, TNNC1, KDM1B, AKAP12, TMOD4, LOC441268, DISC1, JCAD, NFU1, CDC42BPA, PLA2G12A, SESN1, ECHS1,
KLRF1, SV2B, HDC, TOX, EPB41L4B, UCHL1, POMC, CMC4, WFDC1, CSRNP3, AP4S1, TAS2R5, FKBP1B, RUNDC3B, BEX3, COMTD1, BMAL2, TTTY7, LCMT1, NTM, CDKN2D, ANKRD28, MESP2, SLC25A33, RABAC1,
DHRS4-AS1, CASTOR3P, DLG5, C1orf74, MBP, MEAF6, UQCC2, SLC8A1, EMID1, OR5AC2, FNDC5, RILP, TES, MARCHF11, DGKZ, RIMS2, SERPINE3, HES4, SNTB1, CHMP2B, HOMER2, ZDHHC14, HINT1, ARHGAP22, REG1B,
PLAAT2, CRYBA2, TRPC2, BCL3, LINC00668, TJAP1, F10, GLRX3, C17orf75, HERC1, CAMSAP2, LINC02915, CDC42, DES, PHF1, FRRS1L, RELL2, FAM20C, PRKCH, TNS4, ARL4A, SDHC, WASH2P, RAB33B, MYRFL,
METTL9, LAMB3, ANKRD6, LOC100130691, ATP11C, DR1, OTOR, TPD52, LGI3, CREBL2, SPIN4, SPOPL, KCNH4, RP9P, RIC3, KDF1, NGLY1, TBC1D24, HSPA1L, ADAM19, SLC38A4, DEFA4, UBE2D2, SEMA6A, PNPLA4,
LOC375196, BLOC1S2, PATE2, DKK4, C11orf87, KLLN, VEGFB, AMFR, MYL6, PSTPIP1, LOC344967, HSBP1, IFNG, DDX11L5, RAB6B, PIKFYVE, SLC35F3, TSPYL6, OTULINL, CREB3L3, CEP170B, ZNF391, PDZK1, PPID, FAM86B1,
KCTD2, ZSCAN4, QTGAL, CDC42EP2, CARD19, DHCR7, GPRIN2, SYNE4, GPX1P1, GALNT9, PAMR1, AKIP1, RGS9, RPGRIP1, DRAP1, MRPS31, PKM, STX1A, RAB11A, KLK13, MTRF1L, CUTA, NUP50, CHORDC1, ZFYVE21,
FNTA, CD55, FBXO16, KRTAP5-5, ZMAT5, URB1-DT, WASH3P, LRRC39, RASSF4, LINC00467, STARD6, TAFA3, THSD4, GCHFR, MAST3, OR8K5, SGK1, ADCY6, KIFC2

Low expression (602):
TFDP2, PRKAA2, VILL, AKAP13, CHST15, TMEM101, RND3, NAAA, POP5, ANKFY1, PRTFDC1, SOCS2, MAF, FAM13A, SYF2, RGL1, PHC2, LAMB1, CISH, SPRED2, LSAMP, UBR2, NRIP1, EFNB2, SMAD1,
HADH, GRIA3, RPS6KA3, BAIAP2, EDA, ALG13, ST18, SATB1, PIWIL4, RNASEL, SIGIRR, SFRP1, NENF, GLA, LOC283701, TMEM196, UNC119B, ZNF462, AIMP1, GNA15, KCNS3, IER5, LYAR, VPS37C, SYNDIG1,
LMO3, RPL23AP32, SLITRK4, BRINP2, PTPN21, DOK5, GSE1, VRK2, DUSP4, BCL11B, H4C16, DSCAML1, VCPIP1, BCL11A, CCDC14, CHTF18, HMX2, PCDH8, COPZ1, B3GALT1, PRPF19, FXYD2, MMAA, C9orf85, KIAA1217,
SORCS1, RIPOR2, SNHG7, TMEM200C, FBLN2, TCF4, FZD1, GABPB1, SIPA1L1, TAC3, BHLHE22, DDX27, LRRC2, GAS1, FOXI1, LAT, ARHGAP28, FBXW8, ATF1, ABI3, HAUS4, PHLDA1, ATP7B, BNIP1, ANO4,
VWA5B2, TTC28, FLJ30901, GPD1, ZNF536, NTN4, MIR9-2HG, GFRA1, ABHD14B, PHYHIPL, ABHD17B, CNPY2, EPHA5-AS1, CAT, CHP2, SLC35G5, GPR146, DPYD, ANKHD1-EIF4EBP3, FRMPD3, CEMIP2, ADAMTS5, PCDH11Y, KRTAP19-5, RABGAP1,
P3H2, DNAJC1, HLA-F, TRA2B, SUPT4H1, LMF1, TYMP, TIMM21, TRPC4, ZNF616, SECISBP2, TMA16, FKBP7, ELL2, MIRLET7BHG, KLHL25, C19orf48P, RLIM, RLIMP3, ERBB4, GTF2B, DCTN5, SF3B5, GADD45G, ARSF,
MALT1, RFX2, RAD18, ALG8, APH1B, EPHA5, FANCA, AGPAT4-IT1, ATP8B2, POU3F3, ALDH2, TRIM71, SACK1E, LOC401127, EPB41L4A-AS1, ADAM10, WDR13, PACSIN3, SERBP1, FPGS, VEZF1, BNIP2, ITGA5, JDP2, SST,
THYN1, FUOM, DISP3, SSR2, IRX6, OSGEPL1, NDST3, BACH2, ANKRD44, NPY, ZC3H8, SPARCL1, CSE1L, SIAH3, LHX6, ZNF780B, TNFSF13B, FZD2, CHRNA5, WASHC5, BEST3, FGL2, TMEM123, RSPRY1, RBM38,
LOC389332, RSAD2, SF3B4, CREBRF, SELPLG, AP3M1, SLC11A1, IL37, POU3F1, ID2, CD300C, APCS, HS3ST1, ANKK1, ISLR2, ADRA2C, LIPT2, CFAP73, GALNT2, SCIMP, TMEM87A, GRIN2A, SMG1P7, TMEM132A, AFF3,
AIF1L, CCND2, CDH11, DUSP21, TCL1B, B3GNT9, NAB1, MN1, MRPL43, ZSWIM5, SLC2A9, ENOX2, SLC32A1, PLEKHG3, CAV2, GLRA3, UNC5D, NUDT1, PGRMC2, MAGOH, TOX4, GRSF1, LYPD1, TSKU, MAP3K5,
KMO, DBH, MBTPS1, HSD17B10, HDAC1, TMPRSS9, CCNH, GID8, CSAD, GGT8P, THSD7B, NUP35, PMM2, PAICS, POLR1C, GRID2, SEMA3A, ZNF497, ZBTB20, GNAO1-AS1, DAZAP2, PCDH9, DNAJC15, SERTAD4, ZNF473,
MED27, LOC440434, AKAP17A, H3C4, CTBP2P4, ZHX2, WDR48, ZNF3, ZNF426, LOC646903, ELANE, AGO1, RBM48, LTV1, ERF, METRNL, DDX43, TRMT61A, LOC728819, CZIB, NR4A2, NRG1, ZBTB2, GTF2H1, ST3GAL6,
PHF21B, TMC4, ZNF615, SLC5A3, CABP7, TBC1D2, GSTA4, CYP2A6, RMND5A, IRF2BP2, LINC00687, TSEN54, FOSB, NUP88, DERA, TOP3A, LZTS1, NAALADL2, KLF3-AS1, MED28, ETV5, PARGP1, CHRDL1, TSPAN5, PTPN6,
PPIH, GAS5, APIP, SNHG10, MGC70870, FUT6, SNRPD1, SNRPF, RPL15, CSNK1A1P1, ADGRA3, GLYATL3, L3MBTL4, GGTLC1, SF3B6, SPATA9, PPP1CC, FMC1, ZEB2, RFC5, NFIB, RPL23, AREL1, ARL2BP, H1-10,
CYP1B1, ASAP2, TDRG1, NUP133, RBMX, MIR137HG, LINC00619, DHX8, RPL13, CFAP20DC, SLC16A1, SMIM7, OR10G2, KLF1, FAM110D, CILP, USP3, EIF3D, WDR5, ECRG4, THAP1, COX20, NASP, KLHL4, PKIG,
NTRK3, LINC00977, MPV17, LINC00942, EPC2, ZNF841, HMGB4, ST14, JMJD6, RBM8A, XPOT, MLH1, VIRMA, VCF2, SHBG, OR1J4, MRE11, ELOVL3, FN3K, GPR39, RCL1, LOXL2, WNT11, SLC25A38, C11orf96,
CDC40, C9orf153, ROR1, ZNF224, SWSAP1, BOLA1, APRT, ZNF207, RPL10A, SNHG5, UTRN, FKBP5, DNAJA1, BDKRB2, LINC02880, PRG2, ZNF211, PRIM2, MTR, SART3, CPXM1, ARRDC4, LINC00115, PLAGL1, ZNF519,
SYTL3, CENPBD2P, SNAI2, SCGN, HINFP, BCKDHA, WDFY4, SAA2, SLC71A3P, FAM194C, ANP32A-IT1, ZNF577, UBXN8, VPS37A, INPP5K, SNRPB2, RBL2, ATXN7, LMO4, NEDD9, KRTAP19-1, ZNF772, JUNB, SORL1, CIRSR,
SF1, STAG3L1, TOE1, ALDH16A1, PLXND1, ANAPC15, EWSR1, ITGB8, DLEU1, AFDN-DT, ITGAM, TESMIN, BCAR1, ACTRT2, ZNF350, CDK4, C3P1, EIF1AD, ZNF185, ZSCAN21, HLA-K, OR14A16, HAND2, SPR, DLX1,
H3C15, NDUFB4, IL19, NAA25, STX10, CEP131, CRLF3, FKBP15, FOXRED1, NFAT5, CRSP8P, MAN2B1, RPS4Y2, PET100, TNFSF10, SLC5A4, OR8G1, TXNDC15, GOLGA6L1, DNAJB7, C14orf93, PLA2G2D, TLCD5, ANK1, PUDP,
HDAC9, ZNF688, ZNF133, SMTN, PCNT, ASTN1, EMP1, SLC16A13, INO80C, WDR90, MACF1, CTBP2, RPS28, IDH2, CDH2, POP1, GGA2, DUSP10, INTS7, RPEL1, COMMD2, ZNF160, CPSF3, RNASEH2B, ETV3,
BCL2, REL, KIF26B, KYAT1, CIAO1, PTCHD1, CCDC9B, TCF12, RPRD2, TNPO1, PREX2, RNFT2, GARRE1, ARHGEF19, MAS1, MIDEAS, AFG2A, P2RY8, HYKK, KRTAP13-1, EAPP, HNRNPC, ZNF649, PMPCB, RCBTB2,
TCF20, SDR16C6P, JMJD1C, NFIX, EXT1, STK4, C6, KIRREL2, INHBA, PFN3, AGAP2-AS1, TRPC3, ZP2, NHSL1, CNPY4, ARL5B, MYO1A, RFX3, RPL32P3, H4C13, KLF3, TIPARP, MELTF, SGCB, NPM1,
HS2ST1, NDNF, ZNF467, LOX, CWC22, RNF112, LSM14B, THG1L, KIRREL3, LINS1, DEFB132, VWA2, FAM186B, CASP1, KCNN2, RBM27, CXCR4, WNT7A, DNAJC28, IFI16, RGN, GSTT2, LCK, STAG3L2, RAPGEF6,
BCL6, HERPUD1
